Organism: Mus musculus
Source: Enrichr library CellMarker 2024
Set type: marker genes of a cell type
Resource: http://bio-bigdata.hrbmu.edu.cn/CellMarker/

Genes (91):
- Rara (retinoic acid receptor, alpha)
- Ninj1 (ninjurin 1)
- Rchy1 (ring finger and CHY zinc finger domain containing 1)
- Cd101 (CD101 antigen)
- Ldb1 (LIM domain binding 1)
- Tmem38a (transmembrane protein 38A)
- Mpeg1 (macrophage expressed gene 1)
- Ldoc1 (regulator of NFKB signaling)
- Steap4 (STEAP family member 4)
- Uap1l1 (UDP-N-acetylglucosamine pyrophosphorylase 1 like 1)
- Il36a (interleukin 36A)
- Isg15 (ISG15 ubiquitin-like modifier)
- Resf1 (retroelement silencing factor 1)
- Ifit1 (interferon-induced protein with tetratricopeptide repeats 1)
- CCL14
- Snx1 (sorting nexin 1)
- Fndc3b (fibronectin type III domain containing 3B)
- Sem1 (SEM1, 26S proteasome complex subunit)
- Rfwd3 (ring finger and WD repeat domain 3)
- Srgn (serglycin)
- Nup37 (nucleoporin 37)
- Fbxo31 (F-box protein 31)
- Banf1 (BAF nuclear assembly factor 1)
- Fgl2 (fibrinogen-like protein 2)
- Creg1 (cellular repressor of E1A-stimulated genes 1)
- Rsad2 (radical S-adenosyl methionine domain containing 2)
- Hip1 (huntingtin interacting protein 1)
- Txnip (thioredoxin interacting protein)
- Mat2a (methionine adenosyltransferase 2A)
- Slc25a33 (solute carrier family 25, member 33)
- Fxyd5 (FXYD domain-containing ion transport regulator 5)
- Ndrg1 (N-myc downstream regulated gene 1)
- Cd300a (CD300A molecule)
- Stk40 (serine/threonine kinase 40)
- Oasl2 (2'-5' oligoadenylate synthetase-like 2)
- Cd300lb (CD300 molecule like family member B)
- Marcks (myristoylated alanine rich protein kinase C substrate)
- Rtp4 (receptor transporter protein 4)
- Clec4d (C-type lectin domain family 4, member d)
- Slc2a6 (solute carrier family 2 (facilitated glucose transporter), member 6)
- St3gal6 (ST3 beta-galactoside alpha-2,3-sialyltransferase 6)
- Tgm3 (transglutaminase 3, E polypeptide)
- Irf7 (interferon regulatory factor 7)
- Tgfbi (transforming growth factor, beta induced)
- ZNF292
- Sfxn5 (sideroflexin 5)
- Ddx60 (DExD/H box helicase 60)
- Copa (coatomer protein complex subunit alpha)
- Pttg1 (pituitary tumor-transforming gene 1)
- Msrb1 (methionine sulfoxide reductase B1)
- Stk17b (serine/threonine kinase 17b (apoptosis-inducing))
- Tbc1d15 (TBC1 domain family, member 15)
- Selplg (selectin, platelet (p-selectin) ligand)
- Wbp11 (WW domain binding protein 11)
- Tspan13 (tetraspanin 13)
- Elp1 (elongator complex protein 1)
- Jaml (junction adhesion molecule like)
- Clec7a (C-type lectin domain family 7, member a)
- Csf3r (colony stimulating factor 3 receptor)
- Smox (spermine oxidase)
- H2bc8 (H2B clustered histone 8)
- Junb (jun B proto-oncogene, AP-1 transcription factor subunit)
- Usp32 (ubiquitin specific peptidase 32)
- Slfn5 (schlafen 5)
- Arrdc3 (arrestin domain containing 3)
- Rgs2 (regulator of G-protein signaling 2)
- Ifit3 (interferon-induced protein with tetratricopeptide repeats 3)
- Sar1b (secretion associated Ras related GTPase 1B)
- Cd300ld (CD300 molecule like family member d)
- Picalm (phosphatidylinositol binding clathrin assembly protein)
- Dck (deoxycytidine kinase)
- Ier5 (immediate early response 5)
- Ccdc126 (coiled-coil domain containing 126)
- Btg1 (BTG anti-proliferation factor 1)
- Nlrp12 (NLR family, pyrin domain containing 12)
- Zfp36l2 (zinc finger protein 36, C3H type-like 2)
- Rnf149 (ring finger protein 149)
- Scnn1a (sodium channel, nonvoltage-gated 1 alpha)
- Il1b (interleukin 1 beta)
- H3c14 (H3 clustered histone 14)
- Smarca2 (SWI/SNF related BAF chromatin remodeling complex subunit ATPase 2)
- Pla2g7 (phospholipase A2, group VII (platelet-activating factor acetylhydrolase, plasma))
- Klc4 (kinesin light chain 4)
- Il1rn (interleukin 1 receptor antagonist)
- Pprc1 (peroxisome proliferative activated receptor, gamma, coactivator-related 1)
- Pnpla3 (patatin-like phospholipase domain containing 3)
- Tpd52 (tumor protein D52)
- Dusp1 (dual specificity phosphatase 1)
- Ttc7 (tetratricopeptide repeat domain 7)
- Ifitm1 (interferon induced transmembrane protein 1)
- Selenof (selenoprotein F)

Set: Stage II Neutrophil Bone Marrow Mouse
